CASTOR3P (Homo sapiens): relations recorded in curated interaction databases

CASTOR3P interacts with NPHP3 (IntAct/BioGRID) [PMID 26186194, 28514442, 33961781]; RNF126 (BioGRID) [PMID 33961781]; RUVBL1 (IntAct) [PMID 16230350]; RUVBL2 (IntAct) [PMID 16230350]; SDHA (IntAct/BioGRID) [PMID 30021884]; SNX2 (IntAct/BioGRID) [PMID 26186194, 28514442, 33961781]; SNX6 (IntAct/BioGRID) [PMID 26186194, 28514442, 33961781].